Disease: personality disorder
Species: Homo sapiens
Database: Alliance of Genome Resources disease annotations
Description: A disease of mental health that involve long-term patterns of thoughts and behaviors that cause serious problems with relationships and work.
Identifier: DOID:1510
Synonyms: As If Personality; character disorder; Impulse Ridden Personality; Inadequate Personality; personality disorders
Parent terms: is a disease of mental health
Child terms with annotated genes: schizotypal personality disorder (1); borderline personality disorder (1); antisocial personality disorder (4)
Evidence codes: IAGP association of genotype and phenotype

Associated genes (3):
- CHRNB3 (cholinergic receptor nicotinic beta 3 subunit): implicated, IAGP PMID:21606657
- DRD4 (dopamine receptor D4): implicated, IAGP PMID:15517431; IAGP PMID:15900228
- OXTR (oxytocin receptor): implicated, IAGP PMID:22421562

Further genes annotated to more specific terms (5):
- AGER (advanced glycosylation end-product specific receptor)
- CACNG8 (calcium voltage-gated channel auxiliary subunit gamma 8)
- HTR1B (5-hydroxytryptamine receptor 1B)
- TPH1 (tryptophan hydroxylase 1)
- ABCB1 (ATP binding cassette subfamily B member 1)
